Gene list: Lipids Enhance Apoptotic Cell Engulfment and Reduce Inflammation
Species: Homo sapiens
Database: Enrichr library Elsevier Pathway Collection
Set type: genes taking part in a curated pathway
Resource: http://www.transgene.ru/disease-pathways/

Genes (25):
ABCA1, ALDH1A1, ALDH1A2, CCL2, CD14, CD36, CSF2, CXCL8, IL12A, IL18, IL1B, IL6, MERTK, MFGE8, NR1H2, NR1H3, NR4A1, PPARD, PPARG, SREBF1, STAB2, TGM2, THBS1, TIMD4, TNF
